# tRNA 4-demethylwyosine alpha-amino-alpha-carboxypropyltransferase activity

Organism: Bos taurus
Source: Gene Ontology annotations
Aspect: molecular function
Evidence codes: IEA electronic annotation; ISS sequence or structural similarity

Catalysis of the reaction: S-adenosyl-L-methionine + 4-demethylwyosine37 in tRNAPhe = 5'-S-methyl-5'-thioadenosine + H+ + 7-[(3S)-3-amino-3-carboxypropyl]-4-demethylwyosine37 in tRNAPhe.

Genes annotated directly (1):
- TYW2 (tRNA wybutosine-synthesizing protein 2): enables, IEA; ISS

Identifier: GO:0102522
Parent terms: is a transferase activity, transferring alkyl or aryl (other than methyl) groups; is a catalytic activity, acting on a tRNA
